Organism: Macaca mulatta
Source: Gene Ontology annotations
Aspect: biological process
Evidence codes: IEA electronic annotation

Genes annotated directly: involved in, IEA (8):
- SIRAL1 (SIR2 antiphage like 1)
- TASL (TLR adaptor interacting with endolysosomal SLC15A4)
- LOC106995258 (TLR adapter interacting with SLC15A4 on the lysosome-like)
- GFI1 (growth factor independent 1 transcriptional repressor)
- CD36 (CD36 molecule)
- BIRC3 (baculoviral IAP repeat containing 3)
- MFHAS1 (multifunctional ROCO family signaling regulator 1)
- BIRC2 (baculoviral IAP repeat containing 2)

Further genes annotated to more specific terms (26):
- IRAK3 (interleukin 1 receptor associated kinase 3)
- ARRB2 (arrestin beta 2)
- TGFB1 (transforming growth factor beta 1)
- SMAD6 (SMAD family member 6)
- SMURF2 (SMAD specific E3 ubiquitin protein ligase 2)
- LRRC14 (leucine rich repeat containing 14)
- SARM1 (sterile alpha and TIR motif containing 1)
- IRF1 (interferon regulatory factor 1)
- GPR108 (G protein-coupled receptor 108)
- HSP90B1 (heat shock protein 90 beta family member 1)
- LRCH4 (leucine rich repeats and calponin homology domain containing 4)
- NFKBIL1 (NFKB inhibitor like 1)
- CD300A (CD300a molecule)
- IRF7 (interferon regulatory factor 7)
- CACTIN (cactin, spliceosome C complex subunit)
- GPS2 (G protein pathway suppressor 2)
- OTUD4 (OTU deubiquitinase 4)
- LGR4 (leucine rich repeat containing G protein-coupled receptor 4)
- GDI1 (GDP dissociation inhibitor 1)
- RNF115 (ring finger protein 115)
- TYRO3 (TYRO3 protein tyrosine kinase)
- CCDC134 (coiled-coil domain containing 134)
- SMURF1 (SMAD specific E3 ubiquitin protein ligase 1)
- YWHAE (tyrosine 3-monooxygenase/tryptophan 5-monooxygenase activation protein epsilon)
- CD300LF (CD300 molecule like family member f)
- A0A1D5R9Q1

GO term: regulation of toll-like receptor signaling pathway
Any process that modulates the frequency, rate, or extent of toll-like receptor signaling pathway.
Identifier: GO:0034121
Synonyms: regulation of TLR signaling pathway; regulation of toll-like receptor signalling pathway
Parent terms: is a regulation of pattern recognition receptor signaling pathway
Regulates: regulates toll-like receptor signaling pathway
Child terms with annotated genes: negative regulation of toll-like receptor signaling pathway (20); positive regulation of toll-like receptor signaling pathway (4); regulation of MyD88-dependent toll-like receptor signaling pathway (9); regulation of MyD88-independent toll-like receptor signaling pathway (2)
